# Malaria

Organism: Homo sapiens
Source: DisGeNET, all sources
Class: Disease or Syndrome

Score 0.3 or more (21):
ICAM1 FCGR2B HBB CD36 CR1 CRP FCGR2A G6PD NOS2 TNF HP ACKR1 GYPA SLC4A1 GYPB TIRAP NCR3 GYPC CISH IFNG LTBR

Score 0.1 to 0.3 (47):
HMOX1, PKLR, ABO, ANK1, AQP4, ATP2B4, HBG2, CDH13, DDT, DHFR, DHODH, HBE1, HLA-DRB1, IGHG3, IL4, IL6, IL10, MECP2, MSMB, MST1, MT-CYB, POLA1, SMARCB1, TLR4, RECQL4,
ZNF536, PROCR, KLHL3, TLR9, ENOSF1, MMP26, CSMD1, DNAJC5, TMPRSS13, HDGFL2, POMGNT2, ATAD1, LMLN, TENM3-AS1, ZNF804A, OR51N1P, SPATA3, OR51F1, OR51B5, TREML4, LINC00944, NALF1

Score below 0.1, mostly text-mined (616):
MBL2, TFRC, TGFB1, SERPINA3, DHPS, HLA-B, MIF, TLR2, HAMP, ACTB, ACTG1, ACTG2, GEM, IL1B, KIR3DL1, FHL5, ACOT7, FOXP3, ACTBL2, POTEKP, POTEM, RN7SL263P, CD81, CYP2B6, FCGR3B,
HBA2, HSPA4, HSP90AA1, IL1A, LSAMP, LAMP3, OR10A4, TRAP, ANGPT2, FAS, CD40LG, CTLA4, GSTP1, HBA1, CFH, HLA-G, IARS1, IFNAR1, CXCL8, INSRR, ABCB1, CCL5, TEP1, TYMS, ACHE,
AGT, APOE, ATR, VPS51, CYP2D6, CD55, DECR1, EMP1, FCGR3A, FYB1, GSR, GSTM1, GYPE, HLA-A, IGF1, IL1RN, IL3, IL12B, IL13, LAIR1, MNAT1, MT-CO2, PNP, MAPK1, CCL2,
THBD, TXN, VDR, HSPB3, FCGR2C, MBL3P, ISYNA1, FBXW7, HAVCR2, NLRP3, MTCO2P12, ADRB2, AGRP, ANXA2, AQP3, CASP1, CAT, CD27, CHI3L1, CHIT1, CCR5, COX8A, CRK, MAPK14, CYP2C19,
CYP2C8, CYP3A4, EGF, EPHA2, FCN2, FKBP4, FOXO3, GAPDH, GLO1, GNAS, CXCR3, GTF2H4, HK1, DNAJB1, IFNA1, IFNA13, IL2, IL2RA, IL7R, IL10RA, IL12RB1, ING1, IRF1, ISG20, ITGA2B,
ITGAX, KIR2DS1, KIR3DL2, MCF2, CXCL9, MMP9, MPO, MT-CO1, MT-CO3, MTHFR, NFKB2, NFYA, NOS1, ORC1, PDCD1, PECAM1, PGD, PLEK, PTGS2, RNASE3, CLEC11A, CCL4, CXCL11, TAP1, TLR1,
TP53, TPT1, UMPS, VWF, XPO1, AIMP2, ANC, UBL4A, IL18R1, CDK5R1, VNN1, HAP1, ARTN, GRAP2, CCL4L2, H6PD, EBI3, TLR6, AHSA1, METAP2, TPPP, ADAMTS13, PSIP1, AKAP13, TBC1D9,
PRDX5, RNF19A, POLDIP2, COQ2, ICOS, IRAK4, NT5C3A, TLR7, NSFL1C, HM13, IL33, RBM45, NANP, CCL4L1, SMIM10L2A, SMIM10L2B, H3P37, RNA18SN5, H3C9P, MYMX, H3P42, ABCA1, ACACA, ACP1, ADA,
ADH1B, ADORA2A, ADRA1A, ADRA2B, ADSL, AFP, AHR, ALB, ALOX5, AMBP, ANPEP, ANXA1, ANXA4, ANXA7, NUDT2, ARR3, ASIP, ASPA, BAX, BCL2, PRDM1, BRCA2, BRS3, BSG, C3,
CAST, CASR, CD1B, CD1C, CD1D, CD1E, CD9, CD14, CD19, CD28, CD34, ENTPD1, CD40, CD68, CD69, CDC25C, CEL, CTSC, ERCC8, CLU, CCR4, CNTF, CPB1, CLDN4, CR2,
CREM, CRYZ, CS, CSF1, CSF1R, CSH1, CSH2, CTSL, CXADR, CYBB, CYC1, CYP1A2, DBP, ACE, DHX9, DEFB4A, DNMT1, ATN1, RCAN1, S1PR3, EDN1, EDNRA, EGR3, EIF4G2, EIF5,
EIF5A, ELF4, ELK4, ADGRE1, ENO2, EPO, F3, FANCD2, FBN1, FBN2, FECH, FLT1, FLT3LG, GABPA, GCHFR, GDF1, GPR42, GRK5, GPT, GPX1, GSN, GSTT1, GTF3A, HBG1, SERPIND1,
HGF, UBE2K, HLA-DOA, HMGB1, HPGD, HPR, HPRT1, HRES1, HSD11B1, HSPA9, HTN3, IDE, IFI27, IFNA2, IFNB1, IFNGR1, IGFBP1, IL1R1, IL4R, IL5, IL9, IL12A, IL15, IL18, ILF3,
IDO1, CXCL10, ITGAL, ITGAM, ITGB2, ITPA, KARS1, KCNG1, KDR, KIR2DL2, KIR2DL3, KIR2DS5, KIR3DS1, KNG1, KRT13, LAG3, RPSA, LBR, LCN2, LDLR, LEPR, LMAN1, LTA, LTB, MAF,
MAL, MAP2, MAP6, MEFV, MVD, MYC, MYD88, NEK2, NFE2L2, NQO2, NOS3, ODC1, OMD, TNFRSF11B, SLC67A1, P2RX7, PGAM1, PGM1, PLP1, SEPTIN4, PPARG, PPP1R1A, PRKAR1A, PRKG1, MAP2K1,
PROC, PRSS1, PSAP, PSEN1, PSMB9, PSMD2, PSMD7, PSMD9, PTHLH, PTPRC, PTPRH, PEX19, RANBP2, RBP2, RPS19, SORT1, SAFB, CCL1, CCL3, CCL3L1, CCL18, CCL22, CXCL5, SDC1, SEA,
SELE, SET, SGCG, SLC2A1, SLC6A7, SLC11A1, SLC16A1, SMN1, SOD1, SOD3, SPG7, SPINK1, SPP1, SPTA1, SSR2, SSTR4, DENND2B, STAT6, STK3, TAC1, ADAM17, TADA2A, HNF1A, TCN2, TRBV20OR9-2,
TGFB2, TLR3, TNFRSF1B, TPH1, TPO, TRP-AGG2-5, TRPC1, TTPA, TTR, TYRP1, USP1, VCP, TRPV1, ZBTB16, MOGS, CXCR4, RAB7A, PFBI, PRRC2A, DDX39B, FOSL1, FGF23, FZD4, STK24, DHX16,
CNTNAP1, PDXK, TP63, TNFRSF18, TNFRSF11A, PROM1, VNN2, SPHK1, TIMELESS, LPAR2, ARHGEF2, CD163, PPIG, TMPRSS11D, ABCG2, AIM2, ATG5, CLOCK, SPAG6, APOBEC3B, CARTPT, HDAC9, PIEZO1, BMS1, PUM3,
NR1I3, ABCB6, TRIM13, RABEPK, LANCL1, AKR1A1, DLC1, CPQ, CFDP1, SEMA3C, CIB1, KAT5, ZNRD2, ARL6IP5, CXCR6, DCTN6, TNFSF13B, FUT9, CERS1, MASP2, TRAF3IP2, SEPTIN9, HPSE, RNPS1, EHD1,
TMED2, EBNA1BP2, ADIRF, CCNI, SPINK5, DSTN, CD160, CHP1, NT5C2, NBEAL2, POFUT2, CBX5, LPAR3, SPO11, PANX1, PGLS, PARS2, PHGDH, B3GAT1, HPGDS, MCAT, SGSM3, A1CF, IL22, GEMIN4,
TMED7, HSPA14, TLR8, RAB14, IL23A, ERAP1, ADA2, TREM1, TOLLIP, RHOF, TMED9, MARCHF1, LUC7L, CFC1, BTNL2, POLE4, CMC2, ACKR3, PDXP, AICDA, POLD4, RBM25, LGR6, BACH2, GOLPH3,
IFIH1, ABCG4, ACD, MPPE1, MCPH1, RNF34, ARMC9, PPP1R2C, PDCD1LG2, SLC44A4, ROPN1L, KRT88P, TRIM5, SLC25A21, NLRP12, TIMD4, CDCA5, DBA2, CARD16, PTPMT1, CGAS, RAB39B, TADA1, MRGPRX3, MRGPRX4,
SPPL3, LEO1, IL17RE, SCLT1, GPR151, NRSN1, EIF5AL1, APCDD1, ERFE, OXER1, DNAJB1P1, GPRC6A, PCSK9, MRGPRX1, ASPM, RAB7B, ARMH1, STING1, MYLK4, TREML1, FMN1, TICAM2, MIR142, MIR146A, MIR155,
MIR29A, VN1R17P, GPR166P, MIR451A, CXADRP1, NCF1, WASH6P, WASHC1, DEFB4B, TMED7-TICAM2, PSC, UPK3B, H3P23, H3P28, H3P19, H3P5

UMLS: C0024530
